Relations of Homo sapiens DGKZP1 in curated interaction databases, through Pathway Commons

DGKZP1 interacts with DDX39A (BioGRID) [PMID 32393512].